Gene set: ECGI10
Species: Homo sapiens
Database: Harmonizome dataset DepMap CRISPR Gene Dependency
Description: Esophageal Squamous Cell Carcinoma cell line (Cancer Dependency Map)
Link: https://depmap.org/portal/cell_line/ACH-000305
Set type: cell line
Association: gene-cell line associations by sensitivity of cell line to gene knockdown
Measurement: relative cell proliferation

Genes (396):
KHDRBS3 IGFBP2 SNX11 NOTCH1 FBXW5 OR4K2 POFUT1 IL1R1 NOL4L STPG3 SQOR FOXD3 ERMN RND3 RASL10B PHPT1 TMEM41A RPRML UNC5C CCDC183 RGS8 AGPAT2 SAMD14 CANT1 DST
NSMF GALNT7 MCF2L C8G PNPO TMEM132B LCN15 UBE2G1 PPP1R26 SGCA ZXDA AGFG2 HOXB9 ATP8A2 LCN6 COPS7A ID1 HM13 TRIM10 ZIC5 CCL3L3 TBX21 PCOLCE TBKBP1 PEX7
DUSP15 CPE CEBPB RBBP7 MBLAC1 OSBPL7 AMFR C1QTNF1 COQ9 NFKBIA RBM23 TMEM132E TCAP DPP7 CILK1 SDS PPFIA3 PDK2 EGLN3 CHST13 LGSN TBX1 SLC15A4 GRB7 COMMD10
B4GALT7 STARD3 HMGCLL1 GSTA1 FNDC8 ERBB3 WNT11 ZMYND19 DYM GSTA2 HOXB6 MTTP DPP3 CEP57 SLC25A23 PARP2 SCRN2 RASL11A NOTCH3 KRT6A TMC3 PRCP TP63 RNF207 DHRS4
MAN1B1 TOR4A GPR179 MAP1A C6orf136 CCM2L TPBGL TCN2 EBF2 OR2Z1 PPP1R3E MAML1 B3GALT6 RAET1G TRMT10A OR51F2 STRC KHSRP CSTF2 PAG1 XKR7 SLPI ARHGAP21 COMT METRN
TPD52L3 MIEN1 MUC21 COMMD7 USP24 PIERCE1 WASHC2A MANEAL EEF1AKMT4 NACC2 NRARP DMAC2L SYCP2 CENPO FAM89B DOK7 MAP4K4 LRRC46 RGL4 NKAPD1 POFUT2 KRT6C LCN12 GSTA3 TASOR
DLGAP5 OR6C2 PRR23C GGA3 SCNN1G RORA H4C16 REC8 CYTH2 CDKN2AIP OR10V1 OSBPL9 PCDH11X DMRT1 SLC67A2 CCDC117 DHRS4L2 TTC22 LMTK2 CENPU RHOV FBXW8 CAPRIN1 IER3 LASP1
FAM20B UAP1L1 HOXB1 PRAME CA3 TMEM165 OR4C12 HHATL TBC1D12 OR7D2 ERBB2 SLC26A7 ATAD3A CACNB1 SPMAP1 CMC1 CYSRT1 CIRBP G3BP1 LCE2D EXD3 DEFB115 RCHY1 GREM1 HOXD9
TRIP6 PPP5C COTL1 LUC7L LYPD5 MIIP GP1BA BAG6 NEUROG1 NXN PRR15L ENDOV PPP1R12B POU3F1 GUCD1 SIMC1 FJX1 EXT1 SFTPA2 NXPH3 PLXDC1 TIMM17A CHRFAM7A CYP3A7 DNMBP
PIP5KL1 CDH15 NPL NUDT11 MPHOSPH8 HNRNPD PNMT LARGE2 TFCP2 UBTD1 DPH7 TRPM2 LINS1 CD151 GJC3 TLNRD1 STXBP5L EDF1 MAPRE1 TRMT1 HCRTR2 ZNF576 SORD TEX13B RIMBP3
PACSIN3 CBX4 EXT2 ITPRID2 JMJD8 LRRC1 INA HECTD1 ELAPOR1 NYAP1 ZNRF3 SNAP47 COMTD1 MMP11 OR1L3 COBLL1 ZDHHC24 MROH7 IGSF6 CACNA1H ALX4 LPCAT4 HCK SELENOT SREBF1
CBLB OR1I1 FAM76A FEZF2 XCL2 IMPA1 MIDN ARMC10 SLC1A2 NOXO1 DIAPH1 MGA RAX2 TMEM9 OAS1 ARFGEF1 TLCD3A OR2W3 YIPF6 KRTAP19-1 OCM2 SPACDR ICA1 ORC2 SRCIN1
C1QTNF4 INPP5E PUM2 ALDH2 KIR2DL1 COLGALT2 SFXN2 OTUD1 GAB1 DLX3 CUX2 NPAS3 MKI67 CHD8 RGR MAMDC4 RNASE6 HDHD5 CCL4 ATP10A WNT3A CATSPERG HSPA13 TMEM134 XYLT2
EFCAB12 UQCC2 PROCA1 UVSSA ABCA2 FAM110B VPS50 TNFSF14 EXTL3 CDCA7 POLR2M PPP6R3 MKLN1 CDKN2B RNASE1 CEP112 RHBDF1 LGALS3BP SLC35B2 WNT9B ZDHHC21 CHMP4A UBE2Z ANTKMT IL3
HOXB2 WASF1 FSD1 APBA2 MYOF TTLL5 SYT13 FBXO47 GBGT1 NPHS1 UGT2B11 UBA6 MED15 CTXN1 BIRC6 ZMYND10 PARL HAT1 ATP6V0E1 NINJ2 SLC44A4 GSPT2 KCTD16 PPP1R1B ITGA3
KCNK7 LMOD1 SETX FLOT1 SGSM2 ATP6V1B1 FFAR1 ATP5MC1 DERL3 CCDC85A DUOXA1 ROPN1 PCK1 PLCH2 MLLT6 IQCJ NPTX1 CDK2AP2 SLC22A3 NAA38 AKR7A3
